# TBX2 (T-box transcription factor 2)

Organism: Homo sapiens
Source: ChEA3, GTEx co-expression library
Content: the 300 genes whose expression follows the factor's most closely across GTEx samples

Co-expressed genes (300):
TBX2-AS1, TBX4, A2M, EPAS1, CALCRL, INMT, GRK5, ESAM, SFTA1P, COX4I2, RBMS2, ACVRL1, MFAP4, DOCK6, TCF21, ADGRL2, RGCC, CCDC102B, PLEKHH2, AGER, RAMP3, KANK3, BMPR2, NDNF, ECEL1P2,
SMAD6, TMEM204, NKD2, TMEM100, LRRC32, TEK, FCN3, PTPRB, TFPI, LBH, VIPR1, CDH5, PLXND1, OR7E47P, FAM162B, ITGA3, FMO2, STARD8, PEAR1, SHROOM4, STING1, ADAMTS8, SCARF2, WNT2, PCAT19,
ADGRF5, GPC3, VEGFD, CLEC1A, SLCO2A1, FGD5, AOC3, RIPOR1, EFCC1, PLEKHG2, SLIT2, PDGFRB, MINDY4, PCDH12, EMP2, SOX13, LINC00922, MS4A15, MACF1, ERG, AQP1, SUSD2, PTGIR, TIMP3, CAV2,
GPRC5A, EDNRA, ECSCR, CLEC14A, RAMP2, BCL6B, EGFL7, GGTLC1, ARAP3, TAMALIN, IL15RA, GALNT18, BMP5, SLC12A4, LINC01169, TIE1, FGFR4, CD93, GLIS2, SERPING1, NEDD9, LUM, HGF, RRAS, CASP12,
LTK, C1QTNF5, WTIP, LDB2, COL6A6, COL4A2, TINAGL1, RBMS3, ROBO4, ARHGEF17, FOLR1, SLC6A4, NOTCH4, SPRY4, GIMAP8, ENG, RHBDF1, LINC02016, ARHGAP29, ANKRD29, RTKN2, THSD1, CASKIN2, RASIP1, GJA4,
COL4A1, PTPN12, HDAC7, LAMA5, BCAM, MICA, SFTA2, MSN, WNT3A, TMEM44, NKD1, DLC1, WWC3, HSPA12B, WSB1, TNS2, GBP4, TRPC6, ITGA1, PLS3, PLXDC2, TMEM255B, RHOJ, HECW2, EOGT,
GATA2, TTC28, RHOC, TMSB15A, COL6A5, TCIM, ARGLU1, TBC1D2B, MSR1, UNC13B, PCDHB7, PHEX, PTTG1IP, NCKAP5, CAVIN1, DISP1, LIMD1, COL18A1, NHERF2, GPR20, LHFPL6, ADCY4, WWC2, A2M-AS1, ANGPT1,
USHBP1, HYAL2, VWF, CDH6, PALD1, SYDE1, CCDC68, OLFML1, CLDN5, CDC25B, EMCN, MCAM, RASL12, SLIT3, UTRN, HIP1, HEYL, APOL3, CD151, PTPRG, ACTN4, PODXL, CEMIP2, PML, NOTCH3,
DGKH, CSRP2, IGFBP7, CLIC4, FBXO45, PRPF19, MYH9, SLFN11, LCMT1, HTR3C, CMKLR1, C11orf96, ARHGEF2, MED4-AS1, LINC01290, HID1-AS1, SELP, TCF7L1, PICART1, CRTC3, DLL4, ARHGAP31, ADAMTS10, RBMS1, C20orf202,
RSPO4, FARSA, GIMAP5, NOSTRIN, ANTXR1, CTSO, MLST8, SKIL, TMEM35B, NR2F2-AS1, ABI3BP, RHOA, LURAP1L, OVCH1, SH2D3C, CAVIN3, RPL13AP17, FMOD, TSPAN4, C3orf36, FLT4, ROCK1, SOD3, ARHGAP6, LEPROT,
TGM2, CAPN2, CRIP1, OLR1, LINC02898, ZFHX3, TFEC, SORBS3, LAMB2, C1QTNF7, TARID, LTBP4, SLC5A4, PSTK, STOM, ECM2, ERAL1, TMEM109, OLFML2B, PKIG, EHD2, PCDH17, NR2F2, TRABD2B, PARP14,
ID3, REM1, ZC3H8, CYP2B7P, SLC27A3, RASAL2, SH3D19, CAV1, RIN2, SFTPD, MYO1C, LTBP2, KCTD10, FBLN5, PAFAH1B3, MOCS1, TBXA2R, SFTPB, SLC39A13, NPNT, COL4A2-AS2, SHE, MYCT1, FMNL3, NAPSA
